# commitment complex

Organism: Candida dubliniensis CD36
Source: Gene Ontology annotations
Aspect: cellular component
Evidence codes: IEA electronic annotation

A spliceosomal complex that is formed by association of the U1 snRNP with the 5' splice site of an unspliced intron in an RNA transcript.

Genes annotated directly (1):
- TRY2 (Try2p): part of, IEA

Identifier: GO:0000243
Parent terms: is a U2-type spliceosomal complex
